Gene list: adult
Species: Homo sapiens
Database: Harmonizome dataset GeneRIF Biological Term Annotations
Description: Fully developed and mature: GROWN-UP. (BRENDA Tissue and Enzyme Source Ontology, BTO_0001043)
Set type: biological term
Association: gene-biological term associations from literature-supported statements describing functions of genes
Measurement: association by literature curation

Genes (929):
ITGAM HTR2A MIR223 AMACR AASDH FBXW7 SLC32A1 MIR7-1 CLCA1 KISS1 CYP1A1 CYP3A7 IL18 NOTCH1 SSBP1 IGF1R MIR7-2 MMP12 RETN TLX1 TNFSF4 VASP MYLIP SHH CASP3
LY86 CRLF2 HS3ST5 CASP6 ELAVL4 PRDM16 MAGED1 FH PAX8 KIR2DS2 PALLD MET NPR1 HNF1A DNM2 MVP CSF3R PCDH11Y FMO1 NF1 FN1 MFGE8 EPHX1 GIPR SLCO4A1
EGF MMP7 NOTCH2 SIRT1 TNNT2 MGMT RBPMS2 NPPA ARG1 IL2RB BRCA2 NR2E1 MIR181B1 LHCGR CAPN2 IL1A APOC3 SULF2 SIX1 L2HGDH ERG ATOH1 AGO2 CDH1 PEX10
TSPO NFATC1 GRN GDNF PPP2CA GRM3 IRS1 PF4 ADRA2A WFIKKN1 IBD5 ABCC8 IHH SFTPA1 KITLG NUP98 FLT3 NPR2 GNAS ADRB2 ATG9B BCL6 PIK3CA ACTA2 HLA-DRB1
GCNT2 FZD5 BRCA1 MID1 RET CD24 TNFRSF1B SCN5A IFI16 FASN NOS2 MBL2 RAC1 ACTL7A FLT4 AGXT NFKB1 TERF1 ZBTB38 EFNA2 CRBN DAZ1 IL23R ATG9A GLI3
ACSBG2 ALDH1A1 PSEN1 CCL27 PRAME KLF4 ACKR2 TERF2 CD69 SHBG ERCC2 YAP1 MDH1 TNF TLL1 KRT18 INSIG2 AR ACTA1 CDKN2A LMNA PCDH11X FASLG WLS CHIT1
BACE2 VAPB SCN3A CPS1 LIN7B ACTC1 CDH5 ACE BCHE JAK3 PRKDC ISL2 KDR SNCA NPHS2 AKT1 RGR SLC6A4 MERTK MRE11 HOXA13 SMAD7 CEACAM20 PROX1 SLC2A1
PDX1 TAL1 TOR1A F3 HOPX UBA1 TSHR STK3 KLF2 BMP7 YBX1 NTRK2 RTN4 SPRY1 CAT CCR10 MTOR HBG1 ARID5B FCGR2B POU5F1 KRT17 BLMH SYCP3 EIF3I
SFTPA2 AHSG MMP9 HLA-B CISH CACNA1S FTO HFE MIR21 CA2 THBS3 BMP5 HBA1 PTCH1 SOCS1 FOSL2 CDKN2B SLC6A3 MTHFR TET2 CLOCK PBK PDE3A PDLIM7 CFAP410
CCL21 PIAS3 LHX8 CRP CFB NKX2-5 STMN1 LGALS1 HRAS MUSK MIR15A QPCT REST MAPT MAPK7 CST6 CCR9 COL4A3 SLC2A3 BAX CPT2 ACTN3 NR3C1 FBN1 INS
SLC7A3 LRRK1 FMO3 KIAA0319 VIM CSF1 ITGB3 CDKN2C CTAG1B NPPC WWOX CHAD PROK1 MYBPC3 GHR FGF2 EGFR IGFBP3 TLR8 BMP2 STAT3 PTHLH SOX4 SMO LIN7C
AGTR1 ARX IGF1 S100B PITX2 ETV6 SNRPN ABCC4 CD68 NQO1 SETX PAX5 ITGA5 NPPB DRD5 IL6 SFTPD CP FCER2 NEO1 IGFBP2 MRTFA HMGB2 GADD45B CDX2
ZNF382 HSD3B7 NNAT TNFRSF1A GCK SGCA TNFRSF8 UTF1 ASF1A GFRA1 IKZF1 KIT CDX4 KMT2A CTNNB1 GRHL2 SRD5A2 ERBB4 NPC2 CYP19A1 BCAN KL DDC LINS1 IDH1
MIR105-1 IL10 GRXCR1 HMGA2 TRPC3 ADH4 SP110 ROR1 FOXM1 SPOCK3 ANKK1 KIAA1549 ADRB3 AHR GRIN3A GPER1 SLC12A3 DDAH1 HTR4 BIRC7 PON1 RTN4RL1 GUSB BCL2L2 IL4
IGHE THRA TPM1 ORMDL3 SLC7A5 TP63 MIR105-2 ALPL PAPPA CYP2W1 DICER1 GH2 TRH CEACAM1 GBE1 CD86 B2M PHACTR3 TAS2R38 NPC1 SERPINH1 H3C2 NFE2L2 GHSR CNPY2
MAOB KRAS ZEB1 BMP6 NKX2-1 SOX1 LDHA MIR1915 TFPI BUB1B SLC29A1 NEWENTRY IGF2 ADIPOQ CD34 APP ADAM10 ORAI1 CYP17A1 CX3CL1 ITGA9 LHX1 BABAM2 ZEB2 ABCC2
BDNF MDM2 GRHL1 CDH2 POLG NCAM1 ACHE MYB SELENOP FMR1 BIRC5 TNFSF10 VDR CEBPA KIR2DL2 TBX4 BCL2L1 PLA2R1 MIR20A PROC HAND2 PRF1 GSK3B GSK3A VEGFA
FOXE1 CCL18 IGFBP6 H3-3A DCX IL7R ACOD1 SOX9 FGFR3 BCL2 HOXB4 GRM5 KRT15 SOD1 FGFR1 IFNG SLC4A1 SPAST CADM1 CRH SOD2 CDH16 MMP3 HTR1A TOP3A
ABCA4 RARB GREM1 ITGB2 CSGALNACT1 DYRK3 DGCR8 HBE1 COL4A5 ATP1A3 GP6 FKBP5 GLI1 KLK6 HGF GSTP1 BCL3 IL13 EDN1 LHX3 TNNI2 TXN SERPINB6 CFTR TFE3
MAOA NOVA2 PDGFRA CREM ALB MSI2 ADAMTS4 LMO4 MIR7-3 GRK2 CNR1 LYST CCN2 GLA EZH2 RYR3 GBA1 ADAM33 LYVE1 INHA DISC1 LRRK2 SLC7A1 IVL A2M
GATA6 MIR145 ATP8B1 MYH7 PKD1L2 FOXL2 ZNF469 VCAN COMT LEP HDAC3 HSPG2 HLA-C BACE1 DOT1L ABCD1 GHRL NFATC2 FA2H MEFV CRHR2 TGFB1 TP73 IGF2R KCNQ1
MEIS1 SLCO1A2 ATRX GFER IL36RN TCOF1 PAX2 DKK1 LCN2 RYR1 ENPP1 FOXP3 CXCL8 MIR184 IL4R MME RFT1 TCN2 TNFRSF21 PTPN11 PDGFC LOXL1 TLX3 EFNB2 INHBA
PRKAA2 CFH MMP13 AGT TMEM18 SLC26A5 GNA13 LMNB1 RYK MN1 OLIG2 BBS9 F5 JAK2 ESR1 CYP2A6 CD14 KCNK3 POU2F1 NAT2 COL4A1 CDC20 NDRG2 NRAS CCNE1
FAS PLA2G6 TLR3 LIF PPARA MMP1 NOX4 TCF4 CTF1 PGR ADCYAP1 KIF5A VLDLR APOD LILRB2 MIR181A1 MLLT11 DIO3 CDH13 DNMT3A ABCC3 DLX4 NES BRAF SLC11A2
CAMK2A CREB1 GHRHR RFPL4A TERT MIR106B TLR4 RB1 CCR2 BIN1 NOTCH3 SOX2 GH1 MSH2 DSG2 SAMHD1 LCRB HBZ CSMD3 CNR2 LGALS3 SP1 SERPINE1 CDHR5 SPZ1
IL34 NUP214 UBE2D1 CEBPE TLR5 NOS3 RTN4RL2 BUB1 NR5A1 CDKN1C G6PC3 SETD2 MORC3 UNC13D VSX2 CD248 GDF2 TP53 FGF10 SLC25A13 RTN4R THSD1 MIR133B ID4 IL2RA
GFAP CAV3 IL3 BMAL1 CDKN1A MIR16-1 SPI1 CSPG4 IRF4 ACAD10 ZFP42 CYB5A TEK VWF CTLA4 MIR1225 EPHA4 SLC26A4 CD36 SLC7A2 THRB SLC7A8 CABYR INHBB DLGAP5
KCNQ4 TXNIP GHRH SLC30A8 CLN5 CEACAM6 SPINK1 MYC WNT5A MYBPC1 TH NGFR MKI67 ACKR3 ANGPT1 NR1D2 LGR5 MAPK1 SYP SCN2A CAMK4 CYP21A2 NCS1 SMAD1 CARD11
PTPN22 IL2 CCR4 SERPINF1 GAA CIZ1 DTNBP1 ENO2 AMH GATA4 SMN2 WNT1 IDH2 PRDM2 DNMT1 BMP4 KCNJ11 OPRM1 UGT2B7 FEV THPO FLT1 DPPA3 CXCL12 PROM2
ERMAP ARG2 CYP26B1 FEZF2 PRKCD LAMA1 GSTT1 LIN28A KLF1 GAB2 PHB1 NPM1 IL7 LEPR CXCL13 NOD1 MUC1 PTGS2 ACVR2A KCNA3 IL2RG STXBP2 TRD MAPK14 SFRP1
DGKH FAAH MAPK3 FABP7 MASP1 GCH1 RUNX1 AGER GFRA2 PPID GPT PRPH2 TLR2 ATM APOE CTSK IGH ACVR2B MIDN ABCC1 SLC22A25 TNNI3 ATXN3 NAT9 CCND1
LPA SUGT1 HNF4A DCN PDCD1 SEPTIN9 LIN7A SLC29A2 NFKBIA BAALC CYP1A2 SET CSF1R AAAS CETP TRIM33 ABCB1 IL5 NOD2 PANK2 LIN28B CMAHP COL2A1 LRP5 SLC3A2
GRIN1 ADGRA3 CDKN1B MMP2 LRRTM3 KIF14 GJA1 QTMAN CHAF1B COL4A4 ESR2 PTH SOX10 HLA-G DSG3 HBB GCG SOCS2 THBS2 COL1A1 EIF2B5 CHRNA5 IL33 LEFTY2 BSG
NOBOX PROM1 ATG16L1 NEUROG3 CAMK2B TPO MSTN RELN PDYN IGFBP1 NOG GGT1 HAPLN2 PINK1 DMBT1 ABCG2 ERCC1 TLR1 PTPN6 DHFR GLUL JUND SNAP25 IL15 NRG1
QSOX2 GSTM1 BCL11A PRKCZ CHRNA3 CX3CR1 HDAC8 EGR3 SLC6A8 DPP4 DAP3 EPO GABRA2 APOA5 ANGPTL5 ITGAD ITGB6 CRHR1 NR1I3 MAGEA4 C3 CD80 MAGEA3 KRIT1 COL3A1
HNF1B SLCO3A1 UCP2 ENG IL1B TIMP1 TBX5 KCNMA1 SLCO1C1 FBXW12 MIR208A DHH MNDA ITGA6 HDAC2 PLAU RBP4 DENND2B MIRLET7A1 CR2 HBD WT1 DLEU2 DKK3 PTEN
PPT1 NF2 CCL5 GJB2 ERBB2 PCSK9 MPO ADAMTS13 CDX1 DNAJB13 MC4R PCSK1 WFIKKN2 CFLAR APOBEC1 DCDC1 SOSTDC1 MIR181B2 FSCN1 CHRM2 F7 HAPLN4 CNOT3 CXCR4 SCN1A
MEST SLC16A10 IRGM FGF8
